Hereditary Breast and Ovarian Cancer Syndrome
Homo sapiens, DisGeNET, all sources

UMLS: C0677776
Class: Neoplastic Process

Score 0.3 or more (14):
BRCA1, BRCA2, RAD51C, TP53, CHEK2, PALB2, RAD51D, BRIP1, BARD1, MRE11, NBN, PTEN, RAD51, RAD50

Score 0.1 to 0.3 (6):
- ATM (ATM serine/threonine kinase)
- MLH1 (mutL homolog 1)
- RAD51B (RAD51 paralog B)
- ABRAXAS1 (abraxas 1, BRCA1 A complex subunit)
- RPL21P4 (ribosomal protein L21 pseudogene 4)
- C11orf65 (chromosome 11 open reading frame 65)

Score below 0.1, mostly text-mined (54):
MSH6, MSH2, PMS2, AR, KRAS, MRC1, PRSS1, BRCA3, KRT88P, PARP1, APC, APRT, CDH1, CDK2, CDKN2A, COL11A2, CRYGD, DHX8, EPHA3, ERBB2, ERCC4, FANCA, FANCC, FAP, HRAS,
HSD11B2, HSD17B1, IGFBP4, KIT, MFAP1, MSH3, NF2, NOTCH3, NRAS, PMS1, RAD52, RB1, RNU1-4, S100A2, VHL, WT1, SEM1, RASSF7, ALYREF, HOXB13, OLA1, HSD17B7, BCCIP, EMSY, DHRS11,
SLC22A12, HSD17B13, MIR146A, LOC111589215
